Organism: Homo sapiens
Source: Probes & Drugs

Targets (8):
- ALDH1A1 (aldehyde dehydrogenase 1 family member A1): biochemical pActivity 4.53
- GAA (alpha glucosidase): biochemical pActivity 4.45
- HPGD (15-hydroxyprostaglandin dehydrogenase): biochemical pActivity 5.1
- KDM4E (lysine demethylase 4E): biochemical pActivity 4.5
- NPC1 (NPC intracellular cholesterol transporter 1): biochemical pActivity 5.5
- RAB9A (RAB9A, member RAS oncogene family): biochemical pActivity 5.6
- RORC (RAR related orphan receptor C): biochemical pActivity 5.3
- SMN1 (survival of motor neuron 1, telomeric): biochemical pActivity 7.9

Compound: CAY10567
